intestinal epithelial cell differentiation
Homo sapiens, Harmonizome dataset GO Biological Process Annotations 2023

The process in which a relatively unspecialized cell acquires specialized features of a columnar/cuboidal epithelial cell of the intestine. (Gene Ontology, GO_0060575)

Link: http://amigo.geneontology.org/amigo/term/GO_0060575
Set type: biological process
Association: gene-biological process associations from curated gene annotations
Measurement: association by literature curation

Genes (9):
CDX2, GATA4, GATA5, GATA6, IL6ST, NPY, PYY, SRC, YAP1
